non-replicative DNA transposition
Danio rerio, Gene Ontology annotations

Process by which a transposable element is excised from the donor site and integrated at the target site without replication of the element. Also referred to as cut-and-paste transposition.

Identifier: GO:0098038
Synonyms: cut-and-paste transposition; non-replicative transposition, DNA-mediated
Parent terms: is a DNA transposition
Aspect: biological process
Evidence codes: IBA biological aspect of ancestor; IEA electronic annotation

Genes annotated directly (1):
- pgbd5 (piggyBac transposable element derived 5): involved in, IEA; IBA
